Organism: Canis lupus familiaris
Source: Gene Ontology annotations
Aspect: biological process
Evidence codes: IBA biological aspect of ancestor; IEA electronic annotation

Genes annotated directly (2):
- NOTCH2 (notch receptor 2): involved in, IEA
- SIGLEC15 (sialic acid binding Ig like lectin 15): involved in, IBA; IEA

Further genes annotated to more specific terms (2):
FBN1, FBXW7

GO term: regulation of osteoclast development
Any process that modulates the frequency, rate or extent of osteoclast development.
Identifier: GO:2001204
Synonyms: regulation of osteoclast cell development
Parent terms: is a regulation of hemopoiesis
Regulates: regulates osteoclast development
Child terms with annotated genes: negative regulation of osteoclast development (2)
